# AHR::ARNT

Organism: Mus musculus
Source: Enrichr library JASPAR PWM Mouse 2025
Set type: genes with a predicted binding motif of a transcription factor near the promoter
Resource: https://jaspar.elixir.no/

Genes (1523):
Atg2a, Appbp2, Smurf1, Nmu, Matcap1, TNFRSF10D, Ywhah, Bub1b, Efhd2, Sppl2a, Luzp1, Napb, Zbtb16, Oxtr, Itprid2, Dvl1, Nppc, Tmem170b, Chmp2b, Pygo1, Lypd4, Atg4d, Pkp1, Sorcs1, Kctd12,
Jazf1, Abce1, Edrf1, Sqle, Ugp2, Unc50, Prdm15, Oaf, Slc6a20b, Rtf1, Dusp5, Rad52, Plxnd1, Crtc2, Chmp1b, Qrsl1, Higd2a, Hmgxb3, Agpat4, POLGARF, Vps13a, Bad, Rps8, Zfpm1, P2ry1,
Usp4, Prpf39, Rsad1, Wdr45, Cd151, Dcp2, Hspa4, Ptgr3, Rap2a, Ogfod1, Catsperd, Myo16, Pank1, Plek, Srcin1, Lnx1, Zdhhc20, R3hcc1, Vwc2, Pla2g6, Eny2, Nprl2, Foxa2, Cep83, Mthfd2l,
Atp1a4, Arhgdig, Pkdcc, Ash1l, Gorasp2, Anapc16, Alyref, Ppp1r35, Fgf20, Tnrc6c, Ssb, Mcur1, FCGR2C, Vps33a, Sart3, Dgkq, Wdr20, Tex13b, Spcs3, Igdcc4, Slc8b1, Atp5mc3, Zc3h7a, Tm7sf3, Slc35a4,
Pcdh17, Pcf11, Aprt, Popdc1, Gbp5, Pygb, RNASE7, Dock11, Ndufa6, Mpz, Mrpl17, L3hypdh, Shisa3, Vps26c, Ythdf3, Mov10l1, Castor1, Pde4dip, Zfp28, Mkrn3, Mrps16, Snx30, Zfp526, Nipal1, Ank2,
Acin1, Sycp3, Rnf212b, Cmklr2, Bmpr2, Icam5, Igsf6, Chchd4, Brme1, Kdm1b, Ywhae, PPAN-P2RY11, Tmem120a, Gemin7, Cchcr1, Adap1, Hspd1, Actn1, Trib1, Anapc10, Snx17, Ramac, Slc30a4, Traf6, Gar1,
Sap18, Iqck, Peds1, Lmbr1, Mpped2, Septin11, Rrbp1, Rnf43, Sfxn5, Pou4f1, Cog3, Asah1, Prdx5, Nipsnap1, Clcn3, Arhgap4, Dact3, Rnaseh2a, Mageb2, Mtmr7, Carm1, Arl2, Rnft1, Syt12, Acadm,
Hoxd3, Dot1l, Atf6b, Zfp41, Amz1, Noxo1, Tbc1d9, Stt3a, B3galnt1, Amn1, Cmtm6, Ntsr2, Hoxa7, Them4, Tmem268, Chd6, Insm1, Gtf2i, Slc20a1, Slc35f2, Larp4, Dnajc2, Per1, Ncoa6, Zdhhc17,
Zfp711, Hyls1, Atp12a, Zfp367, Chek2, Slc6a17, Pvr, Strip1, Ccne1, Dpep3, Cnot10, Eri1, UTP14C, Dbx1, Map3k5, Klrg2, Mipep, Ttll4, Wnt7b, Tmem141, Ttll8, Pthlh, Mrpl9, Tob1, Alg5,
Timm17a, Milr1, Wasl, Gbx2, Mrpl45, Hoxd1, Colec12, Arrdc2, Gipc2, Klf17, Cox5a, Xylb, Or4c15, Slc27a3, SERPINA3, Syt5, Cfap36, Yif1a, Dr1, Prelp, Foxp1, Nsun5, Tmem63a, Ptpn4, Atp7a,
Arl6, Gipc3, DCAF4L2, Ide, Kif26a, Coq9, Fa2h, Ercc5, Otulinl, Exog, Shcbp1l, Clhc1, Mrpl14, Pigp, Med14, Insyn2a, Mrps7, Smchd1, Nova2, Gmeb2, Ntsr1, Tmem43, Nsdhl, Crtc3, Slc15a3,
Hook2, Nsun2, Itpr2, Neurog3, KIAA1958, Tmem238, MT1X, Lmx1a, Ccdc186, Zfp667, Agpat5, Tmem250, Sinhcaf, Ascl2, Chst15, Calml4, Tgfb2, Gjb3, Xpo7, Sgpp1, Fam114a2, Polr2e, Zfp36l2, Cog7, Ldb2,
Ston1, Defa6, Plaur, Ddx10, Tcf3, Sirt5, Eif1ax, Pigx, Med31, Rnase12, Ildr1, Rpp38, Pgrmc2, Ctbp1, Tstd1, Smim39, Arrdc3, Kdelr2, Styx, Brox, Znhit1, Shq1, Podxl, Exosc10, Aqp11,
Prr7, Slc2a6, Egr4, Anxa11, Prr3, Cbx8, Acot1, Slc23a1, Kcns3, Mindy2, Slc25a33, Psmb10, Nubp2, Pcdh18, Rnf149, Mixl1, Ccndbp1, Spred1, Kif23, Rock2, C2cd2l, Eid2, Cnksr3, Pafah2, Zfp865,
Ccdc92, Six2, Miga2, Naa10, Sh3bgrl2, Dcaf12l2, Mindy4, Cenpq, Trappc6b, Nop16, Dmxl2, Tsc22d1, Cmas, Flacc1, Prkab2, Mfap3, Acad10, Myo10, Ripor2, Ccdc106, Dmrtc2, Setd3, Hspa12a, Thbs4, Rpl22l1,
Dennd2c, Maneal, Plec, Mink1, Brwd1, Vac14, Tspan15, Cavin3, Dctn6, Rbm3, Gcc1, Bpifb3, Syncrip, Redic1, Pfkl, Haus8, Fam78a, Lmf1, Xrcc2, Nr2f6, Prkg2, Cwc22, L1td1, Taok3, Sdk1,
Lgals4, Galnt9, Fbxl6, Gtpbp6, Septin9, Prpsap2, Zc3h13, Crtc1, Exosc5, Gpr19, OR2AK2, Rubcn, Coa5, Nefh, Nhs, Gas2, Pla2r1, Coa6, Cbx2, Mphosph9, Nup210, Ptprn, Aasdh, Fgfbp3, Lmo7,
Hcn3, Ccser2, Kmt5c, Tarbp1, Rtl8c, Agap1, Aacs, DYNLT2, Fzd9, Fcf1, E2f1, Ddit3, Itpripl2, Lrrc75b, B3galt4, Eif4ebp1, Mtarc1, Pcnx4, TCP10L, Ephb1, Morc1, Lmnb2, Asns, Kiss1, Mapk7,
Klhl7, Pkn3, Spast, Ptpmt1, Nek6, Ssh3, Phf20, Oaz3, Rybp, Arhgap21, Smyd5, Ift25, Trappc9, Thsd1, Manba, Ccdc136, Nkd2, Oxa1l, Insig1, Fndc3a, Kcnh4, Lonp1, Grk6, Ddx39b, Clic4,
Zfp541, Clasp2, Tmem97, Bmpr1a, Glmn, Fam174b, Trnt1, Arsg, Elfn1, Gnptab, Cxcl3, Morc4, Usp28, Fxr1, Nat9, Traf5, Smtnl2, Dlgap3, Pdzd8, Sox6, Tmem130, Ltb, Mpeg1, Pfn2, Slc16a9, Trio,
Ankrd46, Dnah9, Rpl22, Eprs1, Sec61a1, Rraga, Npepl1, ZNF853, Prrc1, Tmed7, Sar1a, Hsd17b8, Pip4k2b, Ralyl, Dnm1, Dnmt3b, Zfand6, Nsmce2, Zfp664, Cidea, Tubb6, Bnip5, Sim2, Unkl, Rnasek,
Mtrfr, Tsfm, Smarcad1, Cd248, C1qtnf4, Zfp518a, Fam120b, Zdhhc16, Asxl3, COMMD3-BMI1, H2ac4, Josd2, Fkbp3, Pm20d2, Ntrk2, Paics, Slc36a4, Colgalt1, Llph, Pate2, Ppt1, KIAA0586, Asl, Acot7, Plcd3,
KRTAP4-5, Hsd11b2, Nxnl2, Ddx28, Glipr2, Ranbp3, Acaca, NOMO3, Slc25a16, Rps17, Gfpt1, Dcp1b, Zdhhc14, Cavin1, Myo1d, Psmc2, Glrx5, Stk11, Ppara, Glrx3, Onecut1, ZNF429, Sh3rf3, Zbtb1, Qdpr,
Iscu, Syt9, Ccdc57, Mageb6-ps, Agap3, Tmem42, Slx4ip, Mnd1, Chga, RBMY1D, Plaat5, Gpat4, Abcc4, Brsk2, Mkks, Tex22, Dbndd2, Ell, Gfer, Hspe1, Lrrc71, Ascc3, Kdm4b, Tbc1d20, Tcp11,
Krt18, Apba1, Zfp668, Cpeb2, Ing5, Jkamp, 6430548M08Rik, Mbtps1, Trim71, Usp48, Txnl4a, Dgkh, Map4k1, Creld1, Rpp40, Sptbn4, Emx2, Eya4, Srl, Pknox1, Col4a1, Letmd1, Pes1, Uso1, Vsir,
Alms1, Ehd2, Lvrn, GOLGA8B, Shtn1, Zbtb4, Crcp, Cnn3, Knop1, Plcl2, FAM72D, Oas1b, Dph6, Mcoln3, Serinc1, Htr6, Foxo3, Golt1b, Msmo1, Susd4, Sh2b3, Taf5, Cracdl, Cstl1, FAM9B,
Arel1, Arhgap33, Skil, Cdh2, Fasn, Rbfa, Fam32a, Cdt1, Phgdh, Slc29a4, Nras, Map6d1, Septin1, Pkdrej, Ecsit, Dagla, Gpr25, Exo5, Zmym2, Ubl4a, Ciapin1, Nrip3, Nptx2, Fam98b, Lipg,
Cebpzos, Lrrc10b, Mlxip, Foxr1, Elfn2, Ncor1, Ift140, Cyp7b1, Rbm33, Ripk2, Casp3, Clmn, Rbfox2, Ly6h, Stk32b, Mrpl37, Cfh, Rhou, Tmem132c, Satb1, Med20, Chaf1b, Maz, Efna1, Ogfod2,
Snorc, Gls2, Arhgef7, Cdyl2, Phf1, Slc4a11, Slc35b4, Hnf1b, Afg3l2, Kcnq5, Akt1, Sack1f, Chml, Bsg, Ptma, Plagl2, Rpl15, Ppp2r5c, Etfb, Ralgapa2, Col19a1, ZNF34, Pxdn, Slc35d3, DEFB135,
Il12rb2, Pced1a, Naf1, Eif2b4, Foxf1, Mnx1, Frs3, Dnajc13, Zfand5, Cpne5, Coq10b, Parp6, Map1b, Tcerg1, Vdac1, Fus, Hsd17b2, Ptprr, ZNF510, Rps27a, Inha, Timm9, Trank1, Slc24a3, Gde1,
Tmem63b, Tfr2, Ehmt1, Unc80, Lhfpl3, Pawr, Ccnd2, Adpgk, Sertad4, Pum2, Thrb, Tbc1d10a, Zhx3, Ptch1, Sycp1, Snx14, Smarca4, N4bp1, Kcnq4, Hspa1b, Htr4, Plppr3, Hsd17b4, Eif5a2, Tmem259,
Slc6a4, Trim23, Slc9d1, Gpc3, Mapda, Gpbp1l1, B4galnt4, Ccdc150, Dcaf13, Eif3b, Myo9a, Cacnb4, Rab8b, Fgf15, Mafb, Epb41l2, Gstm4, Bhlhe23, Grem1, Vstm2a, Zfp407, Scel, Chtop, Cbx3, Spint1,
Tmem201, Cycs, Zp3, Hnrnpa0, Shisa7, Tbc1d2b, Rnf111, Apoh, Ntmt1, Alg11, Smim29, Crmp1, Jund, Mcu, Rbms3, Zfp365, Ssbp4, Micu2, Mrpl43, Sfrp5, Bcar3, Nkain3, ZNF180, Tmem176a, Mrps34,
Grin2a, Kbtbd3, Slc7a6, Acod1, Alkbh1, Uqcc5, Gtpbp10, Esx1, Ctnna3, Pip5k1b, Ppm1l, Pecam1, Lrrc58, Minar1, Srrm4, Bcl11b, Gid4, S1pr2, Fam162a, Obsl1, Ccnk, Trhde, Nop2, H4C15, Iah1,
Mapkbp1, Acadvl, Itpk1, Sult2b1, Dcun1d2, Slc60a1, Senp8, Ctdp1, Nek8, Cirbp, Mak16, Tmed5, Ldhal6b, Gtf2f2, Nudt16, Ap2a2, Smoc2, Sox13, Ube2ql1, Serp1, Sdf2, Cdip1, Tmem64, Etv4, Decr2,
Wnt1, Hoxd4, Amacr, Sav1, Rsph1, Lrfn1, Dusp18, Wdr13, Ccnt2, Stum, Sdc3, Sgsm2, Smim7, Tmem11, Slc39a6, Tiam2, Tmtc2, Ankrd42, Rab11fip3, Amz2, ZNF397, Dst, Stom, Dtwd1, Polr1a,
Stard10, Jag2, Atf7, Plekha1, Smad5, Msantd5, Irf2bp2, Utp18, Eya2, Il4ra, Celsr1, Nkain2, Pusl1, Ubl5, Tlcd1, Morn1, Crocc, Nudt2, Lbx1, Cbr3, Gas2l3, Sumo2, Bbof1, Get1, Tmc2,
Ankrd17, Siglecl1, Cyp2s1, Aste1, Sox21, Sypl2, Gjd3, Klhl9, Dnaaf1, Septin10, Ankle1, Polr3d, Klf10, Pacsin2, Scaf4, Kcnn2, Brca2, Ppa2, Plet1, Hey1, Ca8, Dclk2, Fst, Zfp341, Pcyt2,
Uhrf2, Ppp1r14a, Rps5, Rbm45, Oaz1, Crhbp, Tada2a, Comt, Taf4b, Bex2, YAE1, Rbm48, Pwwp3a, Atp5mk, Col4a2, Rab3d, Gnaz, Ppp3cb, Mocos, Nicol1, Eci1, Snrnp200, VN1R5, Cgas, Actr3,
Mix23, Hsdl1, Gnl1, Tbc1d15, Taf9, Hnrnpr, Rasgrf1, Ocln, Vps16, Klf7, Igsf3, Scn10a, Nr3c2, Polr1d, Sema4d, Dock1, Hycc1, Pop7, Cc2d1a, Ddx56, Csmd2, Fibcd1, Nynrin, Dydc1, Supt6,
Lrrc42, Klk1, Gemin8, Igf2bp2, Ccdc116, Cdc5l, Spesp1, Gsc2, Rmc1, Cacng4, Thap4, Eml4, Abhd11, Dcdc2c, Sun2, Fbll1, Sun3, Txndc16, Fam174a, Emc8, Cand2, Kif17, Anp32e, Pdcd11, Acvr2b,
Kbtbd13, Frmpd1, Pithd1, Hcn4, Top1mt, Pdgfb, Tdrd5, Ccne2, Sobp, Nt5dc3, Map2k3, Pinx1, Mybl1, Nfxl1, Tmem131l, Dact1, Abcc10, Aff1, Arf6, Prtn3, Lsm11, Akirin2, Socs1, Cdh22, Mrgpre,
Vapb, Fubp1, Ppp1r36, Zfp706, Stam, Cys1, Lemd1, Ldlr, CLEC4C, Lipt2, Zfp296, Cdpf1, Crls1, Ptov1, Coasy, Nrtn, Flvcr2, Gna13, Pmvk, Rxylt1, Adnp, Selenbp1, Nup54, Scarb1, Cnksr2,
Gtpbp4, Nucks1, Osbpl10, Topbp1, Slc6a6, Mrps35, Gdnf, Napsa, Rgcc, Large1, Pcgf2, Bin3, KIAA1755, Smyd2, Homer2, Ppp3ca, Eif4e2, Psma7, Tshz1, Pnpla1, Hlx, Hint2, Edaradd, Arih1, Chchd3,
Srsf6, Zcchc14, Nab2, Slc25a36, Myl12a, Rpl28, Exosc1, Casp9, Trpc4ap, Mrpl13, Crtap, Nek3, Lrif1, Mex3b, Cyth1, Lrrc4c, Rassf7, Myt1l, Brip1, Drd4, Edc3, Usp20, Igfbpl1, Cbfa2t2, Fndc10,
Sowahc, Cep19, Slc25a37, Ran, Sntg1, Cd300c, Sec63, Ipo5, Fancf, Potefam1, Il27ra, Tbx20, Crygn, Cyp46a1, Tmco6, Plcg1, Msl2, Steap2, Yipf3, Creb5, Smim44, Phf7, Arhgap35, Ccdc18, Sco2,
Gabra4, Smap2, Cdk8, Tfap2e, Hspg2, Afap1l1, Adsl, Ddx59, Rpl37, RSPH3, DYNLT1, Chchd7, Mtcl1, Spns1, Skida1, Mgll, Klf16, Tgfbr1, Primpol, Mbtd1, Llgl1, Lsm12, Prkci, Slirp, Utp25,
Hsf5, Sh2d5, Exosc8, Nprl3, Immt, Aopep, Pofut1, Syce2, Cers6, Mtmr12, Ccar1, Impa2, Abcb8, Noc2l, Herc2, Tfap2b, Cygb, Peak1, Gnpda1, Keap1, Prkca, Recql, Prcp, Kcnab2, Pura,
Bysl, Tsen2, Irgq, Tent4a, Bmper, Atoh8, Dus3l, Heatr5a, Ccdc38, Washc5, Nolc1, Dcaf11, Zfp36, Rasgrp4, Siah2, Smco4, Lima1, Clcnka, Mafk, Hoxb4, Tektl1, Olah, Spryd7, Slc2a8, Slc19a2,
Kcna6, Gpc4, Rgs19, Clybl, Cabin1, Scd1, Tsr1, Fbxo21, Smim40, Ica1, Dock7, Acer2, Ache, Mgrn1, Sars1, Kctd11, Cers1, Stk31, Pigl, Rps6kl1, Dhx15, Otud4, Wdsub1, P3h4, Rfx7,
Cep43, Psmg1, Uggt2, Batf2, Tmem245, Stag3, Hdac10, Vps8, Tubgcp2, E2f7, Zzz3, Pcdh8, Fignl1, Gpr27, Fbln1, Mapt, Lrig1, Abca5, Hes5, Pmm1, Ifnar1, Telo2, Dph5, Mrpl57, Zfp786,
Tmem67, Chsy1, Hps6, Hmg20a, Prr19, Bclaf1, Smagp, Arhgap5, Fbxo30, Sh3glb1, Snx5, Arpc1b, Mov10, Snai1, Asdurf, Fam111a, Cox6a2, Nhlrc1, Slc35b3, Pnpt1, Pde8b, Ttbk2, Suv39h2, Golga3, Rsrp1,
Bcap29, Ugdh, Ifi30, Bltp2, Ncapg2, Rps21, Urb1, Larp1, Entpd5, Unc13a, Pcp4l1, Chchd2l2, Cnnm4, Ncoa3, PRAMEF7, Sgo1, Spry1, Zic2, Dipk1b, Meiob, Pi4k2b, Kif2c, Ppp2r3a, Pheta1, Lysmd2,
Cherp, Ppt2, Sltm, Kcnj12, Igf2r, Slc18a1, Slc35d1, Tbkbp1, TMEM191B, Sulf2, Lonrf2, Pars2, Creg2, Zbtb9, Braf, Ruvbl1, Angpt4, Ddost, H2ac1, Stat6, B3galnt2, Abracl, Eme2, Aurkb, Fam98a,
Fem1c, Slc5a6, Frmd6, Smpd4, Alg1, Ttc21b, Tomm34, Nhsl1, Dnajc17, Bard1, Nqo2, Ube2t, Erc2, Fkbp2, Ly9, Inpp4b, Tcaim, Macf1, Acbd4, Grik3, Tnp2, Tex12, Rarres1, Rassf3, H2bc13,
SLC52A1, Slc38a1, Prkcsh, Tspan13, Musk, Trim16, Efna5, Clk3, Ccm2, Fance, Mmachc, Myg1, Rai1, Tubb3, KIAA0040, Jak2, Mtarc2, Cped1, Ihh, Tor1b, Dpagt1, Gchfr, Opn3, Slc16a6, Rab9,
Lemd2, Zbtb18, Efna3, Coprs, Dpy19l1, Cdk5rap1, Utp3, Sgpp2, Dlx2, Zbtb43, Shfl, Plod3, Gpr137b, Iba57, Smim14, Acap3, Traf3, Gprc5a, Stat1, Ostm1, PRR23B, Ago4, Tmem117, Blvrb, Mroh8,
Tomm6, Srsf7, HLA-DMA, Map3k14, Cpm, Rnf227, Elapor2, Ccni, Nipa1, Cetn3, Lingo3, Greb1l, Gsx1, Rasl12, Dram1, Serpinb6a, Tcf24, Dennd4c, Rtcb, Slc26a2, Dmac2, Zbtb25, Stmn4, Marveld2, Nudcd1,
Prkdc, Fbxl20, Dok7, Rexo1, Trip10, Zfp451, Agfg2, Usp13, Rpl5, Apln, Lrfn2, Tsen54, Bnip3l, Maco1, Fgfr3, Gga3, Dlk2, Ddx41, Fam177a, Palm3, Vps13c, Prickle1, Pofut2, Susd6, Dnajc5,
Znrf4, Tjp1, Ccser1, Majin, Hapln4, Vwa1, Pex2, Ipo11, Mtmr4, Lin28b, Erg, Sfrp2, Plekha8, Mpst, Ncoa5, Ybx2, Nek11, Rad51ap2, Gmcl1, Bet1l, Slc12a2, Klf15, Mfap3l, DNAH7, Sod1,
Dazl, Bin2, Tpst2, Sccpdh, Mif4gd, Asap3, Med21, Sult4a1, Ubqln1, Gpatch8, Txndc5, Rtn4ip1, Mpp2, Rnf157, Liat1, Gm2a, Slc38a12, Chst11, Tax1bp1, Snx15, Csf2rb, C1galt1c1
